Organism: Homo sapiens
Source: Rat Genome Database disease ontology annotations
Further genes annotated only to more specific terms: 726
Evidence codes: EXP inferred from experiment; HEP high-throughput expression pattern; IAGP association of genotype and phenotype; IDA direct assay; IEP expression pattern; ISO sequence orthology

Genes annotated directly (243):
- CRK: EXP from CTD PMID:16214533
- PPAT: EXP from CTD PMID:16214533
- ADIPOQ (adiponectin, C1Q and collagen domain containing): EXP from CTD PMID:16155579
- AGT: EXP from CTD PMID:16775501
- SLC9A1: ISO PMID:17356886
- TNNT2: EXP from CTD PMID:10789933
- ALDH6A1 (aldehyde dehydrogenase 6 family member A1): EXP from CTD PMID:16214533
- HMGCS2: EXP from CTD PMID:16214533
- ACVR1B: ISO PMID:14993131
- PRKCE: EXP from CTD PMID:16214533
- CRYAB: ISO PMID:11945023
- ADM: IEP PMID:15350700
- PPP2CA: EXP from CTD PMID:16214533
- LEPR: susceptibility, IAGP PMID:19337797
- MIR499A: ISO PMID:21186368
- IGFBP3: EXP from CTD PMID:16214533
- CD40LG: ISO PMID:19204010 | treatment, ISO PMID:19565716
- GPT: ISO PMID:30841448
- POMC: EXP from CTD PMID:10908253
- F3: EXP from CTD PMID:16286589
- NUCLEOLIN (nucleolin multifunctional protein): EXP from CTD PMID:16214533
- LTBP2: HEP PMID:17343875
- RALBP1: EXP from CTD PMID:16214533
- GSTA1: EXP from CTD PMID:16214533
- SOD2: EXP from CTD PMID:16214533; ISO PMID:15681709
- ID3: EXP from CTD PMID:16214533
- RLN3: EXP from CTD PMID:16112403
- SOCS3: EXP from CTD PMID:16214533
- TCF7L2: EXP from CTD PMID:29394407
- UQCRFS1: EXP from CTD PMID:16214533
- ZFP36: EXP from CTD PMID:16214533
- RSAD2: EXP from CTD PMID:16214533
- SNAP23: EXP from CTD PMID:16214533
- MX1: EXP from CTD PMID:16214533
- EIF2AK3: EXP from CTD PMID:19041636
- AMPD1: susceptibility, IAGP PMID:16875916
- GSTP1: EXP from CTD PMID:16214533
- SELE: EXP from CTD PMID:16214533
- CCL2: EXP from CTD PMID:16214533; ISO PMID:10068207
- HSPA9: EXP from CTD PMID:16214533
- CTNNB1 (catenin beta 1): EXP from CTD PMID:29394407
- APLP2: EXP from CTD PMID:16214533
- PLCD1: ISO PMID:15276620
- PRDX6: EXP from CTD PMID:16214533
- KITLG: EXP from CTD PMID:16214533
- TNF: EXP from CTD PMID:16214533
- ELN: EXP from CTD PMID:16214533
- STAT5A: EXP from CTD PMID:15746188
- GCLC: EXP from CTD PMID:16214533
- CALR: EXP from CTD PMID:16214533
- MPO: IEP PMID:21226709
- PFKFB3: EXP from CTD PMID:16214533
- MAP1LC3B: ISO PMID:12371906
- HMOX1: EXP from CTD PMID:16214533; ISO PMID:15734859 | susceptibility, IAGP PMID:15064108
- CPT1B: EXP from CTD PMID:16214533
- ERBB2: IEP PMID:15685397
- NPTN (neuroplastin): EXP from CTD PMID:16214533
- CES3: EXP from CTD PMID:16214533
- VEGFA: EXP from CTD PMID:11289497
- CEBPD: EXP from CTD PMID:16214533
- TMPO: EXP from CTD PMID:16214533
- MAPRE1: EXP from CTD PMID:16214533
- MAP2K3: ISO PMID:20550965
- MAPK14: EXP from CTD PMID:16214533
- C1QB: EXP from CTD PMID:16214533
- AGER: IAGP PMID:15896660
- TLE5: EXP from CTD PMID:16214533
- ADM2: EXP from CTD PMID:16987513
- HK1: EXP from CTD PMID:16214533
- IL1A: EXP from CTD PMID:16214533
- HSPA2: EXP from CTD PMID:16214533
- AK1: EXP from CTD PMID:16214533
- F2RL1: EXP from CTD PMID:16214533
- CD40: treatment, ISO PMID:19565716
- PGF: IEP PMID:18192038
- HADHA: EXP from CTD PMID:16214533
- MFN1: treatment, ISO PMID:27491814
- RAMP2: ISO PMID:16987513
- GCH1: EXP from CTD PMID:16214533
- TXNRD1: EXP from CTD PMID:16214533
- RGCC: EXP from CTD PMID:16214533
- ADRB1: EXP from CTD PMID:9554809
- ENSA: EXP from CTD PMID:16214533
- IL6: EXP from CTD PMID:16286589
- IL6ST: EXP from CTD PMID:16214533
- MB: ISO PMID:3315739 | susceptibility, IDA PMID:15762290
- ALDH2: ISO PMID:18787169
- KLF4 (KLF transcription factor 4): EXP from CTD PMID:16214533
- FGF1 (fibroblast growth factor 1): EXP from CTD PMID:16214533
- EPHX1 (epoxide hydrolase 1): EXP from CTD PMID:29298899
- HK2: EXP from CTD PMID:16214533
- DLAT (dihydrolipoamide S-acetyltransferase): EXP from CTD PMID:16214533
- FEV: EXP from CTD PMID:16214533
- ANXA5: ISO PMID:8056721
- PPP3R1: EXP from CTD PMID:16214533; ISO PMID:16214533
- VCAM1: EXP from CTD PMID:16214533
- AKR1B1: ISO PMID:16567803
- TFRC: EXP from CTD PMID:16214533
- PDK4: EXP from CTD PMID:16214533
- JAK2: EXP from CTD PMID:15746188
- COX5B: EXP from CTD PMID:16214533
- GNA12: EXP from CTD PMID:16214533
- BCL2: treatment, ISO PMID:22014268
- SELP: EXP from CTD PMID:16214533
- HMGB1: EXP from CTD PMID:16214533
- IFNGR1: EXP from CTD PMID:16214533
- EDNRB: IEP PMID:14729387
- GDF15 (growth differentiation factor 15): EXP from CTD PMID:16214533
- PSMB5: EXP from CTD PMID:16214533
- MSN: EXP from CTD PMID:16214533
- ICAM1: EXP from CTD PMID:16214533
- CANX: EXP from CTD PMID:16214533
- CTSC: EXP from CTD PMID:16214533
- MEOX2 (mesenchyme homeobox 2): EXP from CTD PMID:16214533
- KDR: EXP from CTD PMID:16214533
- KCNK2: ISO PMID:24705172
- HIVEP2: EXP from CTD PMID:16214533
- HIF1A: ISO PMID:17335664
- SOD3: IAGP PMID:14662715; IAGP from ClinVar PMID:25741868
- RXRG: EXP from CTD PMID:16214533
- IRF1: EXP from CTD PMID:16214533
- DUSP1: EXP from CTD PMID:16214533
- RAB12: EXP from CTD PMID:16214533
- RYR2: EXP from CTD PMID:16214533
- GHR: EXP from CTD PMID:16214533
- CAMK2D (calcium/calmodulin dependent protein kinase II delta): EXP from CTD PMID:16214533
- S100A1: IEP PMID:10924368
- PDLIM5: EXP from CTD PMID:16214533
- SERPINA1: IAGP PMID:10063411
- UGCG: EXP from CTD PMID:16214533
- FEZ2: EXP from CTD PMID:16214533
- CCND1: EXP from CTD PMID:16214533
- JUNB: EXP from CTD PMID:16214533
- CX3CL1: EXP from CTD PMID:16214533
- RTN1: EXP from CTD PMID:16214533
- CXCL2: EXP from CTD PMID:16214533
- F5: IAGP PMID:19524925
- EDNRA: IEP PMID:14729387
- HSPD1: ISO PMID:12872233
- GBP2 (guanylate binding protein 2): EXP from CTD PMID:16214533
- GYG1 (glycogenin 1): EXP from CTD PMID:16214533
- RPL17: EXP from CTD PMID:16214533
- TTN: ISO PMID:12221049
- CCND2: EXP from CTD PMID:16214533
- RAB7A: EXP from CTD PMID:16214533
- DLL4 (delta like canonical Notch ligand 4): treatment, ISO PMID:32089723
- PLA2G2A: EXP from CTD PMID:16214533
- HSPA1A: EXP from CTD PMID:16214533
- GATM: EXP from CTD PMID:16214533
- MSR1: disease progression, IEP PMID:17945237
- CXCL10: EXP from CTD PMID:16214533
- ADRB2: EXP from CTD PMID:9554809
- HFE: susceptibility, IAGP PMID:11545759
- TUBA1A: EXP from CTD PMID:16214533
- FXYD1: ISO PMID:14597563
- RAB1B: EXP from CTD PMID:16214533
- ALDOA: EXP from CTD PMID:16214533
- EPHX2: EXP from CTD PMID:29298899
- PRKCD: ISO PMID:16924416
- SLC8A1: EXP from CTD PMID:16214533
- DCN: EXP from CTD PMID:16214533
- EIF4E: ISO PMID:16439989
- EIF4G1: ISO PMID:16439989
- PDHA1: EXP from CTD PMID:16214533
- ID1: EXP from CTD PMID:16214533
- GAS5: EXP from CTD PMID:16214533
- CCL3: EXP from CTD PMID:16214533
- ZEB1: EXP from CTD PMID:16214533
- HLA-E: ISO from CTD PMID:16214533
- RAB5A: EXP from CTD PMID:16214533
- NR1H3: susceptibility, IAGP PMID:21903943
- FGF2: EXP from CTD PMID:12173832
- NR4A1: EXP from CTD PMID:16214533
- SFRP4: ISO PMID:20528676
- VEGFB: EXP from CTD PMID:11289497
- DUSP6: EXP from CTD PMID:16214533
- IL1B: EXP from CTD PMID:16214533
- GK: EXP from CTD PMID:16214533
- KCNJ8: EXP from CTD PMID:16214533; ISO PMID:26591689; ISO PMID:9399952
- ACOT2: EXP from CTD PMID:16214533
- APOB: IAGP PMID:9603795
- NOTCH1: treatment, ISO PMID:32089723
- NPPA: EXP from CTD PMID:1830552
- FABP5: EXP from CTD PMID:16214533
- CACNA2D2: IEP PMID:28469787
- ITGAV: IDA PMID:11997283
- P4HB: EXP from CTD PMID:16214533
- TAP1: EXP from CTD PMID:16214533
- TGOLN2: ISO from CTD PMID:16214533
- TLE4: EXP from CTD PMID:16214533
- SPARC: EXP from CTD PMID:16214533
- AREG: EXP from CTD PMID:16214533
- SLC6A6: EXP from CTD PMID:16214533
- PFKM (phosphofructokinase, muscle): EXP from CTD PMID:16214533
- PTPRA: EXP from CTD PMID:16214533
- CCNA2: ISO PMID:17382628
- MAP3K8: EXP from CTD PMID:16214533
- GHSR: ISO PMID:16626506
- TMED2: EXP from CTD PMID:16214533
- CDH2: EXP from CTD PMID:16214533
- RHOC: EXP from CTD PMID:16214533
- CIRBP: EXP from CTD PMID:16214533
- NEDD4 (NEDD4 E3 ubiquitin protein ligase): EXP from CTD PMID:16214533
- DNM1L: EXP from CTD PMID:16214533
- BAX: treatment, ISO PMID:22014268
- CRP: EXP from CTD PMID:11840375; ISO PMID:21122204
- PGM1: EXP from CTD PMID:16214533
- GDF1: IEP PMID:25726944
- SULT1A1: EXP from CTD PMID:16214533
- OPA1: treatment, ISO PMID:27491814
- CD38 (CD38 molecule): EXP from CTD PMID:16214533; ISO PMID:12111041
- EIF2A: EXP from CTD PMID:19041636
- GHRL: disease progression, ISO PMID:16626506 | treatment, IDA PMID:16626506
- SOX2: ISO PMID:34321385
- BMAL1: EXP from CTD PMID:16214533
- ACTB (actin beta): EXP from CTD PMID:16214533
- KCNJ11: ISO PMID:26591689
- CTTNBP2: EXP from CTD PMID:16214533
- MFN2: treatment, ISO PMID:27491814
- TXNIP: ISO PMID:16172122
- EGR2: EXP from CTD PMID:16214533
- CLEC10A: EXP from CTD PMID:16214533
- IGF1: EXP from CTD PMID:16214533; ISO PMID:16698918 | severity, IEP PMID:16793032
- PYGB: EXP from CTD PMID:16214533
- CCL4: EXP from CTD PMID:16214533
- BHLHE40: EXP from CTD PMID:16214533
- PYGM: ISO PMID:10498852
- HGF: EXP from CTD PMID:12447174
- APOE: susceptibility, IAGP PMID:17006673
- PEBP1 (phosphatidylethanolamine binding protein 1): EXP from CTD PMID:16214533
- PENK: treatment, ISO PMID:21247719
- PPM1B: EXP from CTD PMID:16214533
- SERPINF1: IEP PMID:11045282
- NOS3: EXP from CTD PMID:12354446 | susceptibility, IAGP PMID:15007011
- MIR145: ISO PMID:23028672
- CD36: EXP from CTD PMID:16214533
- ATP1A1: EXP from CTD PMID:16214533
- EDN1: EXP from CTD PMID:10462014
- GSTM2: EXP from CTD PMID:16214533
- NFKBIA: EXP from CTD PMID:16214533
- AXIN2: EXP from CTD PMID:29394407
- EIF4EBP1: ISO PMID:16439989
- PDE4B: EXP from CTD PMID:16214533

Shown not to apply (1):
- KCNMB1 (potassium calcium-activated channel subfamily M regulatory beta subunit 1): no association, IAGP PMID:16155733

Disease: Myocardial Ischemia
A disorder of cardiac function caused by insufficient blood flow to the muscle tissue of the heart. The decreased blood flow may be due to narrowing of the coronary arteries (CORONARY ARTERY DISEASE), to obstruction by a thrombus (CORONARY THROMBOSIS), or less commonly, to diffuse narrowing of arterioles and other small vessels within the heart. Severe interruption of the blood supply to the myocardial tissue may result in necrosis of cardiac muscle (MYOCARDIAL INFARCTION).
Identifier: DOID:9007102
Synonyms: Ischemic Heart Disease; Myocardial Ischemias
Parent terms: is a heart disease; is a vascular disease; is a ischemia
Child terms with annotated genes: myocardial infarction (460); Angina Pectoris (43); Coronary Disease (647); Acute Coronary Syndrome (56); Myocardial Reperfusion Injury (293)
